ELF5 (E74 like ETS transcription factor 5)
Homo sapiens, ChEA3 tissue library, retina

Content: genes co-expressed with the factor in samples of this tissue

Co-expressed genes (300):
CYP4F9P, MTCO1P8, TRAV12-2, POTEG, ELL2P4, MTCO2P6, RP11-182E14.1, KRT2, RP11-415D17.1, MTND5P17, FRG2DP, MTCYBP15, C10orf71, MUCL1, TRAV12-1, KRT77, WASF5P, RP11-719L21.1, SIGLEC20P, RP5-1059H15.1, C9, MRPS33P3, RP11-217F16.1, OR56A4, SSR1P1,
OR4K12P, OR11I1P, RP11-796L2.1, OR7A3P, MTNR1B, RP11-397D21.1, RPTN, TOMM22P6, TAF9P1, TAF9P2, MTHFD2P4, TRAV8-1, CTA-369K23.1, FADS2B, EDDM3B, C22orf42, MTCO3P20, OR11M1P, RP11-294C11.11, RP11-589F4.2, OR14I1, USP17L23, RP11-506B6.5, CTD-3020H12.3, OR51A8P,
KRTAP20-3, RP11-587P21.1, SETP12, AK6P2, SULT6B1, PRAMEF15, ERICH4, OR2N1P, RP11-1006G14.5, RBMY1F, CTD-2343P13.1, CTD-2008O4.1, DSPP, FRG2HP, IL36RN, OR4X2, OR1S1, CTD-2267G17.2, PANX3, SCGB1D4, CDY12P, CDY13P, PRB3, AC004866.3, RP11-844G16.1,
OR7A11P, OR2AP1, AC073465.2, AC019206.1, BTF3L4P4, REG1CP, RP11-272P10.3, FAM186A, OR56A7P, OR5AP2, AC005539.2, LINC02914, VN1R68P, RP11-51L5.1, CYP2A7, RP11-137P24.5, OR4A17P, SLC17A2, OR2J2, TAS2R62P, OR1M1, PSMC1P6, KCNJ1, OR5M6P, OR7E97P,
ABC7-481722F1.1, SPATA31F1, GAPDHP17, HCG19P, DDX53, COX6B1P7, IGHVII-53-1, IGHVIII-67-4, PRAMEF29P, RP11-556I14.3, CAPNS1P1, AC006335.10, IGHV3-79, LLNLF-191E4.2, RP11-17E15.1, TOMM22P3, KRTAP13-2, OR5F1, DEFB106A, KRTAP23-1, AC006548.26, RP11-960H2.2, RBMY1A1, PRAMEF10, KIR2DL2,
IGHV3-76, RP4-799G3.2, CDY19P, DPPA3P2, ZYXP1, CRP, CTD-2060F24.1, CHIAP1, OR51L1, RP11-564H18.1, OR4A50P, OR10C1, EEF1DP6, OR7E8P, AC005255.6, SPATA31E3P, PRAMEF31P, RP11-419M24.2, RP11-928F19.3, RP3-357I16.1, ELOCP15, ELOCP35, ELOCP8, RP11-6B19.3, IGHV3-38,
TRIM77BP, RP11-93B21.1, MAGEB16, RP11-332P22.2, RP11-593F5.1, RPL29P2, RP11-285M22.2, RP1-269O5.3, OR52K2, MRPL57P6, GLYCAM1, KRTAP16-1, GRXCR2, TRAV34, RFPL3, IL25, IGHV3-29, RP11-158D2.1, OR5AP1P, RP11-740C1.2, RP11-93H10.1, ACE3P, OR11H5P, PRR13P4, RP11-638L3.2,
PRAMEF8, TP53TG3, CTD-3187F8.15, IGLV3-17, RPL23P10, RP11-96K14.1, RP11-173M1.3, KRT73, PABPC1P9, RP11-646E18.3, OR10D5P, OR2V1, RETNLB, FAM166AP7, AGGF1P9, MAGEA1, RP11-428G5.4, OR10R2, RP3-468B3.4, FBXO39, CYP4F2, VN2R9P, NIPA2P2, RP11-529I21.2, OIT3,
RP11-286H14.2, AC098592.6, RP11-468N14.12, OR5W1P, ATP5MC1P7, CTD-2355J17.2, AC008746.9, RP11-12D5.3, RP11-97I14.1, CDY17P, IGHV1-17, IGHV3-52, IGHVIII-11-1, IGKV2-36, IGLV3-31, RP11-473E1.1, RP11-493E3.2, RP11-69H14.9, RP5-905H7.6, OR5AK2, RBPJP7, PRM1, AC069513.1, OR4C46, IGKV2-19,
OTX2P1, RP11-434D2.8, YRDCP3, RP13-177J6.4, REG3A, UBE2Q2P8, GNPATP, OR8C1P, AC006133.3, DNTT, APOC4, RP11-294C11.9, OR8B8, CST11, OR4K16P, IGLV3-16, RPP40P2, CDY22P, OR2T11, AC245015.1, AF238380.8, OR5B21, OR10A5, IGHV3OR16-16, OTOL1,
OR6S1, MTCO3P19, RP11-388G3.1, OR2H1, OR5M5P, PRAMEF14, RBM22P7, KRT75, RP11-492C2.1, AKR1D1, RPL29P25, IGHV3-36, AC013403.13, OR7A15P, OR5BD1P, OR2H5P, RP11-287J9.1, CDCA4P3, RP11-321E2.5, LACRT, ELL2P3, RCBTB2P1, ECEL1P2, RP11-149P14.1, RP11-93O17.1,
RP11-632K21.3, OR5D15P, PAXBP1P1, MORC1, KNG1, UQCRHP1, RP11-296L22.7, SERPINA11, RP11-536C10.20, OR6K2, NANOGP6, RP11-574E24.3, OR51A3P, CXCR2P1, SCGB1D1, FCF1P1, TXNDC8, PIGPP3, AC105339.1, AQP8, PHKBP2, OR13K1P, OR11L1, SLC25A20P1, OR4A13P
